# apoptotic process involved in embryonic digit morphogenesis

Organism: Mus musculus
Source: Gene Ontology annotations
Aspect: biological process
Evidence codes: IGI genetic interaction; IMP mutant phenotype

Any apoptotic process that is involved in embryonic digit morphogenesis.

Genes annotated directly (3):
- Bax (BCL2-associated X protein): acts upstream of or within, IGI with Bcl2l11 (occurs in interdigital region between forelimb digits 1 and 2) PMID:15967824; IGI with Bcl2l11 (occurs in interdigital region between forelimb digits 2 and 3) PMID:15967824; IGI with Bcl2l11 (occurs in interdigital region between forelimb digits 3 and 4) PMID:15967824; IGI with Bcl2l11 (occurs in interdigital region between forelimb digits 4 and 5) PMID:15967824; 4 more
- Bcl2l11 (BCL2 like 11): acts upstream of or within, IGI with Bax (occurs in interdigital region between forelimb digits 1 and 2) PMID:15967824; IGI with Bax (occurs in interdigital region between forelimb digits 2 and 3) PMID:15967824; IGI with Bax (occurs in interdigital region between forelimb digits 3 and 4) PMID:15967824; IGI with Bax (occurs in interdigital region between forelimb digits 4 and 5) PMID:15967824; 4 more
- Notch1 (notch 1): acts upstream of or within, IMP (occurs in ectodermal cell; occurs in footplate apical ectodermal ridge) PMID:16245338

Identifier: GO:1902263
Synonyms: apoptotic cell death involved in embryonic digit morphogenesis; apoptotic programmed cell death involved in embryonic digit morphogenesis; programmed cell death by apoptosis involved in embryonic digit morphogenesis
Parent terms: is a apoptotic process involved in morphogenesis; part of embryonic digit morphogenesis
